Transcription factor: ZNF202 (zinc finger protein 202)
Species: Homo sapiens
Database: ChEA3 tissue library, colon
Content: genes co-expressed with the factor in samples of this tissue

Co-expressed genes (300):
NAT10, MRM3, SSRP1, GTPBP4, MCM3, PDCD2, UTP18, ALKBH8, ENTR1, XPO5, TAF5, NAP1L4, EXOSC9, ACTR5, PUS7, IPO5, DHX9, TXLNG, RRP36, NOP14, DDX46, WDR75, NOP2, BUD13, CHD4,
KPNB1, SRSF1, QSOX2, LMNB1, POP1, ZNF146, TOPBP1, SMARCC1, HNRNPDL, CDC25A, SUPT16H, U2SURP, AC068134.10, AHCTF1, MTHFD1L, EZH2, SF3B2, EXO1, WDR5, RBM17, USP39, NAA15, DDX42, CDC6, XRCC5,
GMPS, EIF3A, RBM12, CAPRIN1, CHAF1A, TBC1D30, KDM1A, GLMN, TUBGCP3, ARHGAP11A, MMS19, DDX10, FANCE, METAP1D, NASP, HAUS6, THOC1, NUP107, NCAPG, CDC7, ZNF367, DDX31, RIOX2, WDR3, GEMIN5,
SF3B3, TRAP1, PPM1G, TASOR2, UNG, FTSJ3, RAD23B, ANKRD61, UBFD1, EFTUD2, RRP1B, LYG1, DDX23, SET, AFG2B, GART, MCM4, PTPMT1, CCT7, TOP1MT, INO80, PPAT, SRRD, BLM, MCM7,
MCMBP, DNMT1, TCOF1, MCM6, CIP2A, MRGBP, LDHB, GEMIN4, NOC3L, DCAF1, SERBP1, PLK4, CSE1L, BRD9, SNRNP200, PCGF6, TMPO, TICRR, CCT8, MKI67, POLR3H, DHX37, PRC1, LRRC39, DNAJC2,
WDCP, MCM10, RPA1, SMG8, SAE1, EXOSC2, NUCLEOLIN, ILF3, INTS9, SRRT, GTF3C4, TPX2, DEPDC1B, ALKBH2, SNAPC4, MCTS2, RMP64, HEATR6, DHX34, NAA25, KHDRBS1, GTF3C1, AP3M2, NAP1L1, WDR43,
PGAM5, GPATCH4, RAN, TTF1, DNAJA3, BAZ1B, DDX24, KIF24, DRC4, THAP12, AATF, ZNF317, PTPN11, SRSF6, PRMT1, NUP160, TACC3, ORC1, CDCA5, ABCF2, TENT4A, AC090945.1, DDX21, NKRF, WDR46,
RIOK1, MCIDAS, TRIM37, PPP1R8, POLR1B, CSPP1, CCT6A, CCT2, BOD1, LMNB2, NCAPD3, BCLAF1, KIF2C, SLC25A32, TYW3, HNRNPF, POLR3G, ABHD10, ATP6V1E2, CPAP, HSPD1, KIF23, QSER1, SRSF3, ZBTB39,
CENPF, ICE1, PNN, FOXK2, CCT5, GNL2, EIF3D, ELAC2, MAK16, SFSWAP, IPO9, MTCP1, NUP188, ANAPC1, CDCA4, ZMYND19, TGS1, PAXIP1, NEMP1, EIF2B5, CCDC43, AKAP8, CAD, TCP1, PPP5C,
NIFK, LYAR, CKAP5, SASS6, FUBP1, DHX33, SAFB, MCM2, PDCD11, NSD2, TFDP1, PPAN-P2RY11, CBFB, ZNF354A, DCLRE1A, COIL, UTP25, AEN, AC012358.4, SLBP, IARS1, UBE2O, WNT10B, LUC7L2, FBXO45,
MIEF1, MRTO4, ANP32A, CCT3, MAD2L1, RAD54L, UHRF1, RUVBL2, PIGW, TEX10, COPS2, PA2G4, DDIAS, RBM26, ABCA11P, NCAPG2, METAP2, RACGAP1, RPA2, EME1, ELAVL1, PARP1, LTV1, XPO1, CLSPN,
SYNCRIP, RP11-564D11.3, PAK1IP1, AADAT, PRPF4, XRN2, CCNE1, KPNA2, FBXO41, ZFP1, NOC2L, CEP95, RSL1D1, E2F3, ATAD3A, TTC27, STIL, GTF3C3, HMGB2, CDK4, KIF4A, EIF4G1, UTP14A, RBM19, FANCI
